# Triglyceride metabolism

Organism: Rattus norvegicus
Source: Reactome, Enrichment Map gene sets
Note: members projected from human orthologs

Genes (25):
Agmo Dgat1 Dgat2 Fabp1 Fabp12 Fabp2 Fabp3 Fabp4 Fabp5 Fabp6 Fabp7 Fabp9 Gk Gk2 Gpam Gpat2 Gpd2 Gykl1 Lpin1 Lpin2 Lpin3 Mogat1 Mogat2 Pnpla4 Pnpla5

Identifier: R-RNO-8979227.1
